Relations of Homo sapiens PKIB in curated interaction databases, through Pathway Commons

PKIB interacts with DYNLL1 (BIND/HPRD) [PMID 11978406]; E2F1 (BioGRID) [PMID 12748276]; E2F3 (BioGRID) [PMID 12748276]; KRTAP3-1 (IntAct/BioGRID) [PMID 32296183]; LY6D (IntAct/BioGRID) [PMID 21988832]; NLGN3 (IntAct/BioGRID) [PMID 25464930]; PIN1 (BioGRID) [PMID 21988832]; PRKACA (IntAct/BioGRID) [PMID 32296183]; PRKACB (HPRD) [PMID 7684369].